Organism: Homo sapiens
Source: Alliance of Genome Resources disease annotations
Evidence codes: IAGP association of genotype and phenotype

Associated genes (1):
- MKS1 (MKS transition zone complex subunit 1): implicated, IAGP PMID:23351400; IAGP PMID:17397051; IAGP PMID:17935508; 1 more

Disease: Meckel syndrome 1
A Meckel syndrome that has material basis in an autosomal recessive mutation of the MKS1 gene on chromosome 17q22.
Identifier: DOID:0070115
Synonyms: dysencephalia splachnocystica; dysencephalia splanchnocystica; Gruber syndrome; Meckel-Gruber syndrome, type 1; Meckel syndrome type 1; Meckel syndrome type1
Parent terms: is a Meckel syndrome; is a polycystic kidney disease; is a Encephalocele; is a Ciliary Motility Disorders
